pyrimidine deoxyribonucleotide phosphorylation
Saccharomyces cerevisiae, YeastCyc, ConsensusPathDB

Genes (2):
CDC8, YNK1
